# Axoneme

Organism: Homo sapiens
Source: Enrichr library Jensen COMPARTMENTS
Set type: proteins located in a subcellular compartment
Resource: http://compartments.jensenlab.org/

Genes (95):
- DNAH8 (dynein axonemal heavy chain 8)
- DCDC2 (doublecortin domain containing 2)
- KIF19 (kinesin family member 19)
- ARL6 (ARF like GTPase 6)
- CFAP221 (cilia and flagella associated protein 221)
- DNAH6 (dynein axonemal heavy chain 6)
- DYNC2LI1 (dynein cytoplasmic 2 light intermediate chain 1)
- RP1L1 (RP1 like 1)
- RSPH4A (radial spoke head component 4A)
- CEP162 (centrosomal protein 162)
- EFHC1 (EF-hand domain containing 1)
- TTLL8 (tubulin tyrosine ligase like 8)
- SEPTIN7 (septin 7)
- DNAH17 (dynein axonemal heavy chain 17)
- IFT38 (intraflagellar transport 38)
- HYDIN (HYDIN axonemal central pair apparatus protein)
- GLI2 (GLI family zinc finger 2)
- DNAI2 (dynein axonemal intermediate chain 2)
- CFAP46 (cilia and flagella associated protein 46)
- WDR35 (WD repeat domain 35)
- DNAH2 (dynein axonemal heavy chain 2)
- MAP1LC3B (microtubule associated protein 1 light chain 3 beta)
- ODAD2 (outer dynein arm docking complex subunit 2)
- SEPTIN9 (septin 9)
- BBS1 (Bardet-Biedl syndrome 1)
- GABARAP (GABA type A receptor-associated protein)
- CFAP74 (cilia and flagella associated protein 74)
- CFAP54 (cilia and flagella associated protein 54)
- SPAG6 (sperm associated antigen 6)
- ATG14 (autophagy related 14)
- RPGRIP1L (RPGRIP1 like)
- CCDC39 (coiled-coil domain 39 molecular ruler complex subunit)
- CFAP73 (cilia and flagella associated protein 73)
- CCDC40 (coiled-coil domain 40 molecular ruler complex subunit)
- DNALI1 (dynein axonemal light intermediate chain 1)
- CFAP206 (cilia and flagella associated protein 206)
- SEPTIN2 (septin 2)
- SPATA7 (spermatogenesis associated 7)
- DNAI1 (dynein axonemal intermediate chain 1)
- ATG7 (autophagy related 7)
- WDPCP (WD repeat containing planar cell polarity effector)
- CCSAP (centriole, cilia and spindle associated protein)
- AK8 (adenylate kinase 8)
- DNAH1 (dynein axonemal heavy chain 1)
- DNAH3 (dynein axonemal heavy chain 3)
- CCDC183 (coiled-coil domain containing 183)
- SPEF1 (sperm flagellar and cilia associated 1)
- SPAG17 (sperm associated antigen 17)
- RPGRIP1 (RPGR interacting protein 1)
- TTLL3 (tubulin tyrosine ligase like 3)
- TULP3 (TUB like protein 3)
- CCDC63 (coiled-coil domain containing 63)
- SAXO1 (stabilizer of axonemal microtubules 1)
- IFT54 (intraflagellar transport 54)
- CENPF (centromere protein F)
- DYNC2I2 (dynein 2 intermediate chain 2)
- AMBRA1 (autophagy and beclin 1 regulator 1)
- DNAAF1 (dynein axonemal assembly factor 1)
- SPAG16 (sperm associated antigen 16)
- MNS1 (meiosis specific nuclear structural 1)
- ARFGEF2 (ARF guanine nucleotide exchange factor 2)
- ODAD3 (outer dynein arm docking complex subunit 3)
- IFT172 (intraflagellar transport 172)
- PIK3C3 (phosphatidylinositol 3-kinase catalytic subunit type 3)
- DNAH7 (dynein axonemal heavy chain 7)
- KIF17 (kinesin family member 17)
- DNAAF19 (dynein axonemal assembly factor 19)
- DRC3 (dynein regulatory complex subunit 3)
- ATG16L1 (autophagy related 16 like 1)
- DRC4 (dynein regulatory complex subunit 4)
- DYNLT4 (dynein light chain Tctex-type 4)
- DNAH9 (dynein axonemal heavy chain 9)
- DRC1 (dynein regulatory complex subunit 1)
- GNAT3 (G protein subunit alpha transducin 3)
- DNAH5 (dynein axonemal heavy chain 5)
- IFT140 (intraflagellar transport 140)
- DNAJB13 (DnaJ heat shock protein family (Hsp40) member B13)
- DYNC2H1 (dynein cytoplasmic 2 heavy chain 1)
- BBS7 (Bardet-Biedl syndrome 7)
- PIK3R4 (phosphoinositide-3-kinase regulatory subunit 4)
- MAK (male germ cell associated kinase)
- ATG5 (autophagy related 5)
- INPP5E (inositol polyphosphate-5-phosphatase E)
- NME8 (NME/NM23 family member 8)
- KIFAP3 (kinesin associated protein 3)
- ODAD1 (outer dynein arm docking complex subunit 1)
- RP1 (RP1 axonemal microtubule associated)
- GLI3 (GLI family zinc finger 3)
- MAPT (microtubule associated protein tau)
- GLI1 (GLI family zinc finger 1)
- RSPH9 (radial spoke head component 9)
- IFT57 (intraflagellar transport 57)
- CFAP100 (cilia and flagella associated protein 100)
- TMEM141 (transmembrane protein 141)
- MAP4 (microtubule associated protein 4)
